dTTP biosynthetic process
Bos taurus, Gene Ontology annotations

The chemical reactions and pathways resulting in the formation of dTTP, deoxyribosylthymine triphosphate.

Identifier: GO:0006235
Synonyms: dTTP anabolism; dTTP biosynthesis; dTTP formation; dTTP synthesis
Parent terms: is a deoxyribonucleoside triphosphate biosynthetic process; is a pyrimidine deoxyribonucleoside triphosphate biosynthetic process; is a pyrimidine deoxyribonucleotide biosynthetic process; is a dTTP metabolic process
Aspect: biological process
Evidence codes: IBA biological aspect of ancestor; IEA electronic annotation

Genes annotated directly (3):
- TYMS (thymidylate synthetase): involved in, IEA
- CMPK2 (cytidine/uridine monophosphate kinase 2): involved in, IBA
- DTYMK (deoxythymidylate kinase): involved in, IBA
